chaperone-mediated protein transport involved in chaperone-mediated autophagy
Homo sapiens, miEAA, miRPathDB GO Biological process mature

microRNAs (6):
hsa-miR-15a-5p hsa-miR-15b-5p hsa-miR-195-5p hsa-miR-424-5p hsa-miR-497-5p hsa-miR-6838-5p
